# GOBP_POSTSYNAPTIC_MEMBRANE_ORGANIZATION

Organism: Homo sapiens
Source: MSigDB 2026.2.Hs, GO biological process

postsynaptic membrane organization

Members (39):
PPFIA1, RAPSN, NLGN3, MUSK, CDH2, NLGN2, LRRC4, DLG4, RELN, FNTA, LAMC1, SSH1, LGI1, SHISA7, LARGE1, LRP4, GIT1, NLGN1, FZD9, CRIPT, ZDHHC2, NRXN1, SHANK3, NRXN2, IQSEC2,
LHFPL4, MESD, DAG1, ZMYND8, SLC30A1, EPHB2, ADAM22, LAMB1, DNAJA3, SHISA6, CHRNB1, GPHN, APOE, LAMA1

Exact source: GO:0001941
